PMC10247733-41408 2023 863 MOESM2 ESM.pdf-580-ZNF799 ZNF799
Homo sapiens, Enrichr library Rummagene transcription factors

Study: PMC10247733
Set type: gene sets mined from supplementary tables of open-access papers
Resource: https://rummagene.com/

Genes (13):
- ZNF429 (zinc finger protein 429)
- ZNF8 (zinc finger protein 8)
- ZNF800 (zinc finger protein 800)
- ZNF804A (zinc finger protein 804A)
- ZNF804B (zinc finger protein 804B)
- ZNF821 (zinc finger protein 821)
- ZNF827 (zinc finger protein 827)
- ZNF830 (zinc finger protein 830)
- ZNF831 (zinc finger protein 831)
- ZNF839 (zinc finger protein 839)
- ZNF846 (zinc finger protein 846)
- ZNF853 (zinc finger protein 853)
- ZNF865 (zinc finger protein 865)
